Organism: Homo sapiens
Source: miEAA, NPInter mature

microRNAs (43):
hsa-miR-613 hsa-miR-200c-3p hsa-miR-587 hsa-miR-138-2-3p hsa-miR-629-3p hsa-miR-320d hsa-miR-3120-3p hsa-miR-320e hsa-miR-320b hsa-miR-545-3p hsa-miR-429 hsa-miR-3134 hsa-miR-320a-3p hsa-miR-2909 hsa-miR-203a-3p hsa-miR-193b-3p hsa-miR-330-3p hsa-miR-1293 hsa-miR-296-3p hsa-miR-548o-3p hsa-miR-1257 hsa-miR-548a-3p hsa-miR-618 hsa-miR-4770 hsa-miR-6088
hsa-miR-548e-3p hsa-miR-494-3p hsa-miR-136-3p hsa-miR-1323 hsa-miR-7-2-3p hsa-miR-182-3p hsa-miR-876-3p hsa-miR-500a-3p hsa-miR-143-3p hsa-miR-501-3p hsa-miR-93-3p hsa-miR-548f-3p hsa-miR-548g-3p hsa-miR-320c hsa-miR-200b-3p hsa-miR-1289 hsa-miR-608 hsa-miR-759

microRNA set: GLI3
